AAA
Saccharomyces cerevisiae, YeastEnrichr library Pfam Domains 2019

Set type: genes whose proteins contain a domain or belong to a family

Genes (33):
AFG2, AFG3, BCS1, BMS1, CDC48, CTF18, HSP104, HSP78, MGS1, MSP1, ORC1, PCH2, PEX1, PEX6, PIM1, RFC1, RFC2, RFC3, RFC4, RIX7, RPT1, RPT2, RPT3, RPT4, RPT5,
RPT6, SAP1, SEC18, VPS4, YME1, YTA12, YTA6, YTA7
